Structure: procorpus
Species: Caenorhabditis elegans
Database: Alliance of Genome Resources curated wild-type expression
Description: anterior section of pharyngeal corpus.
Identifier: WBbt:0003713
Parent terms: is a pharyngeal segment; part of corpus
Child terms with annotated genes: e3 (4); e2 (6); e1 (4); pm3 (44); pm2 (17)

Genes expressed here (14):
- ncx-8 (Sodium/calcium exchanger membrane region domain-containing protein): (Nematoda Life Stage, in situ reporter) PMID:23893482
- chs-2 (Chitin synthase chs-2;chitin synthase): (Nematoda Life Stage, in situ reporter) PMID:11589574
- tat-2 (Phospholipid-transporting ATPase): (Nematoda Life Stage, in situ reporter) PMID:22438816; (L4 larva Ce, in situ reporter) PMID:18831765; 1 more
- grd-13 (GRounDhog (hedgehog-like family)): (Nematoda Life Stage, in situ reporter) PMID:17076889
- gon-14 (HAT C-terminal dimerization domain-containing protein): (Nematoda Life Stage, in situ reporter) PMID:15133127
- nhr-63 (Nuclear Hormone Receptor family): (Nematoda Life Stage, in situ reporter) PMID:17244357
- ncx-2 (Calx-beta domain-containing protein;Sodium/calcium exchanger membrane region domain-containing protein): (Nematoda Life Stage, in situ reporter) PMID:23893482
- sox-2 (HMG box domain-containing protein;Transcription factor sox-2): (Nematoda Life Stage, in situ reporter) PMID:23586691
- F44A2.5 (MIF4G domain-containing protein): (Nematoda Life Stage, in situ reporter) PMID:21611156
- unc-59 (Septin): (Nematoda Life Stage, expression assay) PMID:32550451
- cyp-33E2 (CYtochrome P450 family): (Nematoda Life Stage, in situ reporter) PMID:21309752
- ent-2 (Equilibrative nucleoside transporter 3): (Nematoda Life Stage, in situ reporter) PMID:15371014
- ent-1 (Equilibrative nucleoside transporter 3): (Nematoda Life Stage, in situ reporter) PMID:15371014
- rib-1 (Exostosin-1 homolog): (3-fold embryo Ce, in situ reporter) PMID:28068429; (adult Ce, in situ reporter) PMID:28068429; 3 more

Further genes annotated to more specific terms (54):
ace-3, ace-4, aff-1, anmt-2, C32F10.8, cbs-1, ceh-2, ceh-22, ceh-34, daf-12, dgn-1, dyn-1, eat-20, eat-5, egl-19, F01F1.2, F54C9.7, gly-11, gpa-16, his-9, hmgr-1, ilys-1, ilys-2, inx-10, inx-11,
inx-2, inx-20, inx-3, inx-6, inx-7, inx-8, inx-9, lam-3, let-60, lev-11, myo-2, myrf-1, nas-15, nas-3, nas-6, nhr-1, pax-1, pezo-1, pnc-1, prdx-2, pud-3, ref-1, rga-3, sap-49, smoc-1,
sulp-3, sup-37, tbx-2, W05B10.4
